Organism: Mus musculus
Source: Gene Ontology annotations
Aspect: biological process
Evidence codes: IBA biological aspect of ancestor; IEA electronic annotation; ISO sequence orthology; ISS sequence or structural similarity

Genes annotated directly (5):
- Rubcn (RUN domain and cysteine-rich domain containing, Beclin 1-interacting protein): involved in, IBA; IEA; ISO
- Phf23 (PHD finger protein 23): involved in, ISS; IBA; IEA
- Ubqln4 (ubiquilin 4): involved in, IEA; ISO
- Tmem39a (transmembrane protein 39a): involved in, ISS; IBA; IEA; ISO
- Clec16a (C-type lectin domain family 16, member A): involved in, ISO

GO term: negative regulation of autophagosome maturation
Any process that stops, prevents or reduces the frequency, rate or extent of autophagosome maturation.
Identifier: GO:1901097
Synonyms: down regulation of autophagic vacuole fusion; down regulation of autophagic vacuole maturation; down regulation of autophagosome maturation; down-regulation of autophagic vacuole fusion; down-regulation of autophagic vacuole maturation; down-regulation of autophagosome maturation
Parent terms: is a negative regulation of macroautophagy; is a negative regulation of protein-containing complex disassembly; is a regulation of autophagosome maturation
Regulates: negatively regulates autophagosome maturation
